Organism: Homo sapiens
Source: ChEA3, GTEx co-expression library
Content: the 300 genes whose expression follows the factor's most closely across GTEx samples

Co-expressed genes (300):
ZNF76, YJU2B, MAN2C1, ZNF767P, PI4KB, CCNL2, PSMA3-AS1, NPEPL1, NSUN5P1, WBP1, MRNIP, LINC01089, AMT, TRIM52, ZNF862, RHOT2, SH2B1, PRPF3, RBM5, USP20, RAD51-AS1, PNISR, CHKB, DDX17, DPH7,
SH3BP5-AS1, LUC7L, TIA1, CLK2, EXD3, LENG8, INPPL1, TUBGCP6, RGL2, PBX2, AHSA2P, MZF1, MUS81, TTC14, MSANTD2, WDR73, ZBED5, ITFG2, ZNF182, METTL3, DDX39B, U2AF1L4, EOLA2-DT, CREBZF, FHIP2B,
ZNF580, CIRBP, ARMCX4, POGZ, POLM, KHDC4, MAML1, CCDC57, CABIN1, ING4, TTC28-AS1, RBM39, ZNF251, RTEL1, ZNF133, GFOD3P, CPSF7, WDR6, OSGEP, NXF1, EOLA1-DT, FAM193B, PPOX, SRSF5, VPS28,
SPG7, NICN1, TAF1C, ZNF783, METTL17, ZNF335, GTF2IRD2B, DMAP1, DCAF8, ZNF384, POFUT2, GIGYF1, SNRNP70, GTF2IRD2, ANKZF1, ZRANB2, ANKRD10, RSRP1, AKT2, IDUA, C2orf69, AKAP17A, RBM6, PCED1A, ZFAND2B,
TMEM259, AGAP6, NKTR, LZTR1, ZNF83, LRRC14, ZNF514, GATAD1, ARGLU1, FCSK, CTC1, RNPC3, HEMK1, PAN2, ZNF37BP, RING1, ZNF266, SKIC2, NUMA1, PNN, PRR14, RPL32P3, ZNF500, INTS3, TMEM147-AS1,
ZNF875, E4F1, MBD6, LTBP3, SDR39U1, ATN1, TRMT10B, MTERF2, INTS11, TSC2, AFG3L1P, TMED4, APBB3, MAU2, SRRM2, TMEM80, ZMAT1, MUTYH, RUSF1, CDK5RAP3, USP21, TAFAZZIN, ING5, GHDC, RBM10,
DIDO1, MED22, PATZ1, UCKL1, OGT, ZNF512, ACP6, CDAN1, NEIL1, NEURL4, PCIF1, LEMD2, HSF4, MTA1, DELE1, RAB5A, PPIL2, IRF3, GOLGA8B, STX16, EXOC5, TMUB2, ZNF211, CPNE1, ABCC10,
DMTF1, GBA2, RBM19, CNOT3, KLF3-AS1, TCF25, PHF12, SUPT7L, WDR27, CDK9, UNKL, CLASRP, TSN, AKAP8L, DVL3, THUMPD3-AS1, THBS3, RNASEH2C, VPS39, RNF6, TTC31, TMEM234, ZNF606, CENATAC, SDHAP1,
GSTM2, ZNF740, TMEM8B, ACCS, PPP6R3, N4BP2L2, AAAS, SRSF11, UNK, ACIN1, ASB16-AS1, CXXC1, TOMM22, ZNF780B, ZNF316, ZNF559, PIDD1, ANKS3, ATG4B, PNKP, KMT5B, POMP, UBA7, FAAP100, HEXD,
GLRX3, MED12, CLK1, ZNF135, MSL1, COPS7B, MTERF4, SLC35E2B, ABCD4, PI4KAP2, DDX56, CEP95, VPS16, PPP2CA, EXOC7, MYO15B, SZT2, TRMT2A, LZIC, RAN, ZBTB40, TAF13, TTLL3, RBM25, LENG8-AS1,
GOLGA8A, TOP3B, IL11RA, NRAS, PTPN23, TPCN1, MHENCR, CDK10, DBI, EBF4, PHC1, ZNF333, PAXBP1, NPHP3, ZNF496, FNBP4, TCP1, STAG3L5P, NR2C1, PHF2, NME3, ESF1, ZSWIM8, EMC7, ZSCAN26,
PMS2P3, ACBD4, D2HGDH, LUC7L2, WDR33, KANSL3, CCS, HAUS2, SF3B1, ZNF354B, SF1, SLC25A27, WDR59, TEPSIN, CCDC47, ZNF75D, RAD52, EZH1, EPC1, MRPL47, CTDSP1, ZNF692, DTX3, CCT5, INO80E

Transcription factor: RXRB (retinoid X receptor beta)
